Organism: Gallus gallus
Source: Gene Ontology annotations
Aspect: biological process
Evidence codes: IBA biological aspect of ancestor; IEA electronic annotation

Genes annotated directly (2):
- CTPS1 (CTP synthase 1): involved in, IEA; IBA
- CTPS2 (CTP synthase 2): involved in, IEA; IBA

Genes annotated directly: involved in, IEA (7):
NME1, NME2, NME3, NME5, NME6, NME7, NME8

Further genes annotated to more specific terms (3):
UCK2, UCK1, UMPS

GO term: CTP biosynthetic process
The chemical reactions and pathways resulting in the formation of CTP, cytidine 5'-triphosphate.
Identifier: GO:0006241
Synonyms: CTP anabolism; CTP biosynthesis; CTP formation; CTP synthesis
Parent terms: is a nucleoside triphosphate biosynthetic process; is a pyrimidine ribonucleoside triphosphate biosynthetic process; is a pyrimidine ribonucleotide biosynthetic process; is a CTP metabolic process
Child terms with annotated genes: 'de novo' CTP biosynthetic process (3); CTP salvage (2)
